# retinal pigment epithelium development

Organism: Rattus norvegicus
Source: Gene Ontology annotations
Aspect: biological process
Evidence codes: IBA biological aspect of ancestor; IEA electronic annotation; ISO sequence orthology; ISS sequence or structural similarity

The progression of the retinal pigment epithelium over time, from its initial formation to the mature structure. The retinal pigment epithelium is the melanin-containing layer of cells between the retina and the choroid that absorbs scattered and reflected light and removes waste products produced by the photoreceptor cells.

Genes annotated directly (5):
- Cldn19 (claudin 19): involved in, ISS; IBA; IEA; ISO
- Cldn3 (claudin 3): involved in, IEA; ISO
- Med1 (mediator complex subunit 1): involved in, IEA; ISO
- Pax2 (paired box 2): involved in, ISO
- Tbc1d32 (TBC1 domain family, member 32): acts upstream of or within, ISO | involved in, IEA; ISO

Genes annotated directly: acts upstream of or within, ISO (8):
- Cfh (complement factor H)
- Ihh (Indian hedgehog signaling molecule)
- Mfsd2a (MFSD2 lysolipid transporter A, lysophospholipid)
- Ndp (norrin cystine knot growth factor NDP)
- Rarb (retinoic acid receptor, beta)
- Rarg (retinoic acid receptor, gamma)
- Slc38a8 (solute carrier family 38, member 8)
- Tmem135 (transmembrane protein 135)

Identifier: GO:0003406
Parent terms: is a epithelium development; part of retina development in camera-type eye
